Highly expressed in Lymphocyte
Rattus norvegicus, miEAA, Cellular miRNAome Highly expressed mature

microRNAs (4):
- rno-miR-148a-3p
- rno-miR-92a-3p
- rno-miR-21-5p
- rno-miR-142-5p
